obsolete D-amino acid metabolic process
Schizosaccharomyces pombe, Gene Ontology annotations

OBSOLETE. The chemical reactions and pathways involving D-amino acids, the D-enantiomers of amino acids.

Identifier: GO:0046416
Synonyms: D-amino acid metabolism
Aspect: biological process
Evidence codes: IEA electronic annotation

Genes annotated directly (1):
- dao1 (D-amino acid oxidase): involved in, IEA
